SV2C (Homo sapiens): relations recorded in curated interaction databases

SV2C interacts with ABCC10 (IntAct/BioGRID) [PMID 28514442]; ABHD17B (IntAct/BioGRID) [PMID 28514442, 33961781]; EXTL3 (IntAct/BioGRID) [PMID 28514442]; MAPT (IntAct) [PMID 35063084]; MINDY1 (BioGRID) [PMID 33961781]; NPLOC4 (BioGRID) [PMID 33961781]; SYT1 (BioGRID) [PMID 15466855]; UBE4A (IntAct/BioGRID) [PMID 28514442, 33961781]; UFD1 (IntAct/BioGRID) [PMID 28514442, 33961781]; VANGL2 (IntAct/BioGRID) [PMID 28514442, 33961781].